GTEx Skin 20-29 vs 30-39
Homo sapiens, Enrichr library GTEx Aging Signatures 2021

Set type: genes differentially expressed between older and younger samples
Resource: https://gtexportal.org/

Up-regulated or higher (250):
FAM124B, KANK4, PSG4, FCER1A, LORICRIN, GSTT2, CD1C, CHODL, CCL27, RGS13, IL40, SIGLEC1, LHCGR, VWC2, AIF1, WNT10A, CD8A, HLA-DQA2, CSF2RB, CDH22, CKMT1A, LARGE2, PLA2G3, POU2F3, RASSF10,
LOC105374338, LOC100505664, RASGEF1B, PLA2G4F, CTSG, GRIN2A, PSMC1P7, HDC, GPR15, SDR9C7, SERPINB13, CXCL10, OR5P3, VCX3B, LOC284930, EMB, NOD2, HLA-DRB6, TACR1, TSPAN2, ARHGAP40, LY6G6C, ZDHHC11B, LAD1, ALDH3B2,
SLC5A4, FAM25A, HMCN2, HLA-DQB1-AS1, ANXA8, CARD18, SPMAP2, POF1B, KPLCE, RGS1, EVPL, SH2D1A, LOC107986453, GUCY2C, ABCB5, CASP12, DEFB1, SACK1B, KRT3, NCF4, PPP1R14C, SP8, MCF2L, PRKY, HPGDS,
SLC39A2, TPSD1, GATA3, LRIT2, PDGFA-DT, BTC, SLC15A1, SPRR2G, LINC01305, GRIP2, PKP1, C2CD4B, ADGRD2, SERPINA12, DAPL1, TDRD10, MEGF6, SPMIP8, INAVA, KRT77, BMX, EFHC2, UPK1A, FGFBP1, AADACP1,
ALOX12B, CPA3, SYT8, KRT15, LINC01805, VENTX, HLA-DQB1, SLC5A1, PLA2G4D, UNC93A, CCL16, ADGRB1, EMBP1, IGFL2, WNT4, FGA, SERPINA11, AADACL2, LRRC77P, CIMAP2, GPRIN2, SPTSSB, GPR55, FAM182A, IRX4,
TP73, IL37, IL36G, KRT79, KPRP, CXCL14, CCM2L, CCL14, VIPR1, ADGRF4, VANGL2, CD1E, MAB21L4, KRT16P6, CERS3, CHMP4C, GRIK4, LMO1, HOPX, PLCH2, C5orf46, CXADR, GPR15LG, CYP2W1, DAPP1,
FABP7, RAB6C-AS1, LINC01291, GGT6, LOC101927164, CDHR1, PGLYRP3, TMPRSS13, NMU, SEMA5B, TBC1D3L, LOC102724428, LOC101927189, P2RY2, SOX21, COL17A1, DUXAP8, LINC02345, SACK1C, FLG2, MEOX1, RBBP8NL, DDX43, TP53AIP1, KCNJ18,
ASGR2, PLA2G2F, CAPN11, SPINT1-AS1, MS4A2, CLEC7A, GIMAP7, TNFRSF18, CYP4F22, ADRA2B, DUOXA1, CHL1, MIR205HG, SLAMF7, HLA-DQA1, SCEL, ADGRF2P, CALML5, SPRR2D, FGD2, SDR16C5, GPR171, PGLYRP4, GPR149, LGALS7B,
DSG1, GALNT8, TRIM15, CASZ1, WFDC5, FSIP2-AS1, BICDL2, SLC46A2, ARHGAP30, SPRR2B, CBLC, ESRG, SPRR2E, C1orf210, EDDM13, NUPR2, C1orf116, SLAMF1, LOC100505685, EFCC1, CNGA1, TRIM10, ST6GAL2, MAL2, FGB,
GPR87, CRHR2, CD207, BCAP31P1, VN1R103P, HS3ST6, SP5, ZBP1, WNT2, GRHL2, NMUR1, BPIFC, FOXQ1, PLA2G4E, KRT1, SLC25A48, DSC1, SCML4, LIPK, PIWIL1, CMA1, ANO1, CDX4, ACKR1, LINC01254

Down-regulated or lower (250):
ABCC6P1, ACTBL2, ACVR1C, ADIPOQ-AS1, ALX4, AMBN, ANKRD1, ANXA13, BMPER, C14orf39, C17orf78, C20orf141, CACNA2D1-AS1, CALHM4, CAPSL, CCDC144A, CCL7, CCT5P1, CGA, CHAC1, CIDEC, CLCA1, CLGN, COL11A1, CPZ,
CST1, CXCL1, CXCL13, CXCL5, CXCL6, CYP19A1, DEFB4A, DKK1, DLL3, DRC1, EPYC, ERFE, EVA1A, FABP9, FBN2, FER1L6, FGF5, FN1, FOLR3, FPR2, FXYD4, G0S2, GALNTL5, GDF5, GJA3,
GLRA2, GPR158, GPRC5D, GSTM1, GSTT3P, HAND1, HBD, HBE1, HBG2, HEPACAM, HS3ST3A1, IFNK, IGDCC3, IGF2BP1, IGF2BP3, IL13RA2, KCNC2, KCNJ16, KIR3DL2, KRT25, KRT26, KRT27, KRT28, KRT33A, KRT33B,
KRT34, KRT35, KRT38, KRT71, KRT81, KRT82, KRT83, KRT85, KRT86, KRT87P, KRTAP1-1, KRTAP1-3, KRTAP1-5, KRTAP10-1, KRTAP10-10, KRTAP10-11, KRTAP10-12, KRTAP10-2, KRTAP10-3, KRTAP10-4, KRTAP10-5, KRTAP10-6, KRTAP10-7, KRTAP10-8, KRTAP10-9,
KRTAP11-1, KRTAP12-1, KRTAP12-2, KRTAP12-3, KRTAP13-1, KRTAP13-2, KRTAP16-1, KRTAP17-1, KRTAP19-1, KRTAP19-3, KRTAP19-5, KRTAP2-1, KRTAP2-2, KRTAP2-3, KRTAP2-4, KRTAP24-1, KRTAP26-1, KRTAP29-1, KRTAP3-1, KRTAP3-2, KRTAP3-3, KRTAP4-1, KRTAP4-11, KRTAP4-12, KRTAP4-2,
KRTAP4-3, KRTAP4-4, KRTAP4-5, KRTAP4-6, KRTAP4-7, KRTAP4-8, KRTAP4-9, KRTAP5-11, KRTAP5-3, KRTAP5-5, KRTAP5-6, KRTAP5-7, KRTAP6-1, KRTAP7-1, KRTAP8-1, KRTAP9-2, KRTAP9-3, KRTAP9-4, KRTAP9-6, KRTAP9-7, KRTAP9-8, KRTAP9-9, LHX9, LINC00311, LINC00452,
LINC00601, LINC01111, LINC01711, LINC02242, LNCOG, LNCSRLR, LOC100128317, LOC100130111, LOC100507477, LOC101928446, LOC101929457, LOC102724560, LOC107984450, LOC728485, LYG2, MAP3K2-DT, MEDAG, MIOX, MIXL1, MME, MMP1, MMP3, MMP8, MT1A, MTND3P10,
MYPN, NCR3LG1, NEFH, NPPB, NPY2R-AS1, NR1I2, NRCAM, OLAH, OLR1, OPRPN, PADI3, PAPPA2, PCDH18, PCK1, PEG10, PLA2G2E, PRR9, PSMD2P1, PTPRN, PTX3, PTX4, RALYL, RASL10B, RBM46, RBP4,
REG3A, RGS4, RN7SL68P, RNF17, RNU6ATAC38P, RPH3A, RPL13P12, RPL21P78, RPL31P19, RPLP0P2, RXFP2, S100A12, SERPIND1, SFTA1P, SH2D5, SHISAL2B, SIK1, SIX1, SIX4, SLC39A14, SLC4A1, SLC6A15, SLC7A5, SLITRK1, SMIM32,
SNCAIP-AS3, SOHLH2, SOX11, SRRM4, SULT1B1, SYT14, TBC1D28, TCHH, TCHHL1, TGM6, THBS1, TMEM52B, TNFRSF13B, TRAPPC3L, TREH, TUBB3, TUBBP6, ULBP1, ULBP3, UNC5D, WHSC1L2P, XKR3, ZCCHC12, ZG16, ZNF705A
